Lewy body (GO:0097413)
Homo sapiens, miEAA, GO Annotations indirect mature

microRNAs (121):
hsa-miR-634 hsa-miR-548t-3p hsa-miR-6780b-5p hsa-miR-5003-3p hsa-miR-4477b hsa-miR-6510-5p hsa-miR-548e-5p hsa-miR-6077 hsa-miR-4475 hsa-miR-518c-3p hsa-miR-335-5p hsa-miR-4723-5p hsa-miR-588 hsa-miR-510-5p hsa-miR-4310 hsa-miR-548f-5p hsa-miR-548x-5p hsa-miR-4437 hsa-miR-19b-3p hsa-miR-4537 hsa-miR-4259 hsa-miR-4271 hsa-miR-8085 hsa-miR-655-3p hsa-miR-4733-3p
hsa-miR-512-5p hsa-let-7e-5p hsa-miR-4644 hsa-let-7a-5p hsa-miR-4668-3p hsa-miR-640 hsa-miR-4525 hsa-let-7c-5p hsa-miR-27b-3p hsa-miR-4729 hsa-miR-1911-3p hsa-miR-3620-5p hsa-miR-3175 hsa-miR-497-5p hsa-miR-4725-3p hsa-miR-6838-5p hsa-let-7f-5p hsa-miR-501-5p hsa-miR-518a-3p hsa-miR-4500 hsa-miR-7856-5p hsa-miR-3147 hsa-miR-19a-3p hsa-miR-193b-5p hsa-miR-4668-5p
hsa-miR-5010-5p hsa-let-7i-5p hsa-miR-552-5p hsa-miR-651-3p hsa-miR-3143 hsa-miR-545-3p hsa-miR-520d-5p hsa-miR-15a-5p hsa-miR-4701-5p hsa-miR-625-5p hsa-miR-583 hsa-miR-5698 hsa-miR-8060 hsa-miR-4803 hsa-miR-6870-5p hsa-miR-98-5p hsa-miR-4670-3p hsa-miR-4435 hsa-miR-518b hsa-miR-548aj-5p hsa-miR-1303 hsa-miR-1275 hsa-miR-424-5p hsa-miR-185-5p hsa-miR-4306
hsa-miR-4674 hsa-miR-548ap-3p hsa-miR-1273c hsa-miR-548aa hsa-miR-15b-5p hsa-miR-4506 hsa-miR-302c-5p hsa-miR-181a-5p hsa-miR-7157-5p hsa-miR-299-5p hsa-miR-107 hsa-let-7d-5p hsa-miR-17-5p hsa-miR-140-5p hsa-miR-7111-5p hsa-miR-4766-5p hsa-miR-4458 hsa-miR-16-5p hsa-miR-518f-3p hsa-miR-195-5p hsa-miR-92b-3p hsa-miR-518d-3p hsa-miR-548g-5p hsa-miR-505-5p hsa-miR-6731-5p
hsa-miR-6776-3p hsa-miR-3187-3p hsa-miR-6828-5p hsa-miR-26b-5p hsa-miR-5009-3p hsa-miR-103a-3p hsa-miR-1226-3p hsa-miR-5584-5p hsa-miR-374c-5p hsa-miR-4755-3p hsa-miR-524-5p hsa-miR-425-5p hsa-miR-548s hsa-miR-6892-5p hsa-miR-4423-3p hsa-let-7g-5p hsa-miR-27a-3p hsa-miR-483-5p hsa-let-7b-5p hsa-miR-4665-5p hsa-miR-1587
